Signature: pancreas_Grotzmann04_118genes
Species: Homo sapiens
Database: GeneSigDB
Description: Table 3. Differentially Expressed Genes in Microdissected PDAC and Microdissected Normal Ductal Cells Using High-Density Microarrays. CF T/N: the change folds of the mean expression values of 14 microdissected PDAC against the mean of 11 microdissected normal pancreas ductal tissues.
N array: overexpressed in the normal pancreas tissue in the specified paper.
T array: overexpressed in PDAC in the specified paper.
X: a reference found January 2004 in PubMed database. Only genes with a fold change of at least three are included in the table.
Tissue: Pancreas
Study organism: Human
Platform: Affymetrix human genome U133 (HG-U133A and HG-133B)
Source paper: PMID 15548371, Table31

Genes (114):
- AC018737.1
- ACACB (acetyl-CoA carboxylase beta)
- ACOT7 (acyl-CoA thioesterase 7)
- ADH1C (alcohol dehydrogenase 1C (class I), gamma polypeptide)
- AHNAK2 (AHNAK nucleoprotein 2)
- AKAP7 (A-kinase anchoring protein 7)
- AL928654.7
- AMY1C (amylase alpha 1C)
- APCDD1 (APC down-regulated 1)
- ATOX1 (antioxidant 1 copper chaperone)
- AURKA (aurora kinase A)
- B3GALT2 (beta-1,3-galactosyltransferase 2)
- BBOX1 (gamma-butyrobetaine hydroxylase 1)
- BEX5 (brain expressed X-linked 5)
- BMAL2 (basic helix-loop-helix ARNT like 2)
- BMX (BMX non-receptor tyrosine kinase)
- BUB1 (BUB1 mitotic checkpoint serine/threonine kinase)
- C6 (complement C6)
- CALU (calumenin)
- CAPG (capping actin protein, gelsolin like)
- CCNB1 (cyclin B1)
- CCNB2 (cyclin B2)
- CDC20 (cell division cycle 20)
- CDC25C (cell division cycle 25C)
- CDK1 (cyclin dependent kinase 1)
- CEL (carboxyl ester lipase)
- CELA2B (chymotrypsin like elastase 2B)
- CELA3A (chymotrypsin like elastase 3A)
- CENPA (centromere protein A)
- CENPF (centromere protein F)
- CENPM (centromere protein M)
- CEP55 (centrosomal protein 55)
- CKS2 (CDC28 protein kinase regulatory subunit 2)
- CLPS (colipase)
- CNR1 (cannabinoid receptor 1)
- CPA2 (carboxypeptidase A2)
- CPB1 (carboxypeptidase B1)
- CRISP2 (cysteine rich secretory protein 2)
- CTRB1 (chymotrypsinogen B1)
- CTRC (chymotrypsin C)
- CTSG (cathepsin G)
- CUZD1 (CUB and zona pellucida like domains 1)
- DLGAP5 (DLG associated protein 5)
- DPT (dermatopontin)
- DTL (denticleless E3 ubiquitin protein ligase adapter)
- EFNB2 (ephrin B2)
- ELOB (elongin B)
- F11 (coagulation factor XI)
- FAM3A (FAM3 metabolism regulating signaling molecule A)
- FLRT2 (fibronectin leucine rich transmembrane protein 2)
- FST (follistatin)
- FXYD2 (FXYD domain containing ion transport regulator 2)
- GINS2 (GINS complex subunit 2)
- GP2 (glycoprotein 2)
- GPRC5A (G protein-coupled receptor class C group 5 member A)
- GRB14 (growth factor receptor bound protein 14)
- GSTA1 (glutathione S-transferase alpha 1)
- HABP2 (hyaluronan binding protein 2)
- HMGA1 (high mobility group AT-hook 1)
- HMMR (hyaluronan mediated motility receptor)
- HOXC6 (homeobox C6)
- IFIT5 (interferon induced protein with tetratricopeptide repeats 5)
- IGF2BP3 (insulin like growth factor 2 mRNA binding protein 3)
- KCNJ16 (potassium inwardly rectifying channel subfamily J member 16)
- KIF4A (kinesin family member 4A)
- KLK1 (kallikrein 1)
- LGALS2 (galectin 2)
- LOXL2 (lysyl oxidase like 2)
- MADD (MAP kinase activating death domain)
- MCM2 (minichromosome maintenance complex component 2)
- MELK (maternal embryonic leucine zipper kinase)
- MMP11 (matrix metallopeptidase 11)
- MST1L (macrophage stimulating 1 like (pseudogene))
- NCAPG (non-SMC condensin I complex subunit G)
- NNT (nicotinamide nucleotide transhydrogenase)
- NQO1 (NAD(P)H quinone dehydrogenase 1)
- NT5E (5'-nucleotidase ecto)
- PAH (phenylalanine hydroxylase)
- PAK1IP1 (PAK1 interacting protein 1)
- PARPBP (PARP1 binding protein)
- PBK (PDZ binding kinase)
- PDZK1 (PDZ domain containing 1)
- PLA2G1B (phospholipase A2 group IB)
- PNLIP (pancreatic lipase)
- PNLIPRP1 (pancreatic lipase related protein 1)
- PNLIPRP2 (pancreatic lipase related protein 2 (gene/pseudogene))
- POLE2 (DNA polymerase epsilon 2, accessory subunit)
- POSTN (periostin)
- PPP3R1 (protein phosphatase 3 regulatory subunit B, alpha)
- PPP4C (protein phosphatase 4 catalytic subunit)
- PPP4R2 (protein phosphatase 4 regulatory subunit 2)
- PRSS1 (serine protease 1)
- PTTG3P (pituitary tumor-transforming 3, pseudogene)
- RDX (radixin)
- RELN (reelin)
- RRM2 (ribonucleotide reductase regulatory subunit M2)
- S100P (S100 calcium binding protein P)
- SAP18 (Sin3A associated protein 18)
- SERPINI2 (serpin family I member 2)
- SLC3A1 (solute carrier family 3 member 1)
- SLC4A4 (solute carrier family 4 member 4)
- SLC7A5 (solute carrier family 7 member 5)
- TMEM231 (transmembrane protein 231)
- TMPRSS4 (transmembrane serine protease 4)
- TOP2A (DNA topoisomerase II alpha)
- TPX2 (TPX2 microtubule nucleation factor)
- TRIB2 (tribbles pseudokinase 2)
- TRPV6 (transient receptor potential cation channel subfamily V member 6)
- TTK (TTK protein kinase)
- TYMS (thymidylate synthetase)
- UGT2B15 (UDP glucuronosyltransferase family 2 member B15)
- UPP1 (uridine phosphorylase 1)
- USP46 (ubiquitin specific peptidase 46)
- ZWINT (ZW10 interacting kinetochore protein)
